Organism: Mus musculus
Source: miEAA, NPInter mature

microRNAs (8):
- mmu-miR-105
- mmu-miR-291a-3p
- mmu-miR-294-3p
- mmu-miR-295-3p
- mmu-miR-302a-3p
- mmu-miR-302b-3p
- mmu-miR-302d-3p
- mmu-miR-680

microRNA set: Chaf1a
